Organism: Homo sapiens
Source: Human Phenotype Ontology gene annotations

Genes with this phenotype in their diseases (5):
- ESCO2 (establishment of sister chromatid cohesion N-acetyltransferase 2): Roberts-SC phocomelia syndrome (OMIM:268300, 3/8)
- LMBR1 (limb development membrane protein 1): acheiropody (OMIM:200500, very frequent); Isolated acheiropodia (ORPHA:931, very frequent)
- TBX3 (T-box transcription factor 3): ulnar-mammary syndrome (OMIM:181450, 1/3)
- TBX5 (T-box transcription factor 5): Holt-Oram syndrome (OMIM:142900, 5/56)
- WNT7A (Wnt family member 7A): Phocomelia, Schinzel type (ORPHA:2879, very frequent); phocomelia, Schinzel type (OMIM:276820, very frequent)

Phenotype: Aplasia of the ulna
Missing ulna bone associated with congenital failure of development.
Identifier: HP:0003982
Synonyms: Absent ossification/absent ulna; Absent ulna
Parent terms: is a Absent forearm bone; is a Aplasia/Hypoplasia of the ulna
